Organism: Schizosaccharomyces pombe
Source: PomBase single-locus phenotype annotations

Genes whose perturbation gives this phenotype (1):
- tor1 (TORC2 serine/threonine protein kinase Tor1): tor1-L2045D (amino_acid_mutation, Not assayed or wild type, microscopy) PMID:22645648

Phenotype: normal G0 to G1 transition
A cellular process phenotype in which the transition from G0 phase (quiescence) to G1 is normal (i.e. indistinguishable from wild type).
Identifier: FYPO:0006142
Synonyms: normal exit from cell quiescence
Parent terms: is a normal cellular process
